Organism: Canis lupus familiaris
Source: Gene Ontology annotations
Aspect: molecular function
Evidence codes: IEA electronic annotation

Genes annotated directly (2):
- ENTPD7 (ectonucleoside triphosphate diphosphohydrolase 7): enables, IEA
- ENTPD4 (ectonucleoside triphosphate diphosphohydrolase 4): enables, IEA

GO term: CTPase activity
Catalysis of the reaction: CTP + H2O = CDP + H+ + phosphate. May or may not be coupled to another reaction.
Identifier: GO:0043273
Synonyms: cytidine triphosphatase activity
Parent terms: is a ribonucleoside triphosphate phosphatase activity
